Organism: Homo sapiens
Source: Enrichr library Enrichr Users Contributed Lists 2020
Set type: gene lists contributed by users
Resource: https://maayanlab.cloud/Enrichr

Genes (21):
- ABI1 (abl interactor 1)
- ACTR2 (actin related protein 2)
- ACTR3 (actin related protein 3)
- ARPC1B (actin related protein 2/3 complex subunit 1B)
- ARPC2 (actin related protein 2/3 complex subunit 2)
- ARPC3 (actin related protein 2/3 complex subunit 3)
- ARPC4 (actin related protein 2/3 complex subunit 4)
- ARPC5 (actin related protein 2/3 complex subunit 5)
- BAIAP2 (BAR/IMD domain containing adaptor protein 2)
- BTK (Bruton tyrosine kinase)
- CDC42 (cell division cycle 42)
- LCP2 (lymphocyte cytosolic protein 2)
- NCK1 (NCK adaptor protein 1)
- NCKIPSD (NCK interacting protein with SH3 domain)
- VASP (vasodilator stimulated phosphoprotein)
- WAS (WASP actin nucleation promoting factor)
- WASF1 (WASP family member 1)
- WASF2 (WASP family member 2)
- WASF3 (WASP family member 3)
- WIPF1 (WAS/WASL interacting protein family member 1)
- WIPF2 (WAS/WASL interacting protein family member 2)

Gene list: network of WAS
